Organism: Homo sapiens
Source: Enrichr library Jensen TISSUES (part 3 of 5)
Set type: genes or proteins expressed in a tissue or cell type
Resource: http://tissues.jensenlab.org/

Genes, continued:
IQCC, IQCE, IQCH, IQCJ, IQCK, IQCN, IQGAP1, IQGAP2, IQGAP3, IQSEC1, IQSEC2, IQUB, IRAG1, IRAG2, IRAK1, IRAK1BP1, IRAK2, IRAK3, IRAK4, IREB2, IRF1, IRF2, IRF2BP1, IRF2BP2, IRF2BPL,
IRF3, IRF4, IRF5, IRF6, IRF7, IRF8, IRF9, IRGQ, IRS1, IRS2, IRX1, IRX3, IRX6, ISCA1, ISCA2, ISCU, ISG15, ISG20, ISG20L2, ISL2, ISM1, ISM2, ISOC1, ISOC2, IST1,
ISX, ISY1, ISYNA1, ITCH, ITFG1, ITFG2, ITGA1, ITGA11, ITGA2, ITGA2B, ITGA3, ITGA4, ITGA5, ITGA6, ITGA7, ITGA9, ITGAD, ITGAE, ITGAL, ITGAM, ITGAV, ITGAX, ITGB1, ITGB1BP1, ITGB2,
ITGB3BP, ITGB4, ITGB5, ITGB7, ITGB8, ITGBL1, ITIH1, ITIH2, ITIH3, ITIH5, ITK, ITLN1, ITLN2, ITM2A, ITM2B, ITM2C, ITPA, ITPK1, ITPKB, ITPKC, ITPR1, ITPR2, ITPR3, ITPRID1, ITPRID2,
ITPRIP, ITPRIPL1, ITSN1, ITSN2, IVD, IVNS1ABP, IWS1, IZUMO2, IZUMO3, IZUMO4, JADE1, JADE2, JAG1, JAG2, JAGN1, JAK1, JAK2, JAM3, JAML, JARID2, JAZF1, JCAD, JCHAIN, JDP2, JKAMP,
JMJD1C, JMJD4, JMJD6, JMJD8, JMY, JOSD1, JOSD2, JPH1, JPH2, JPH3, JPT1, JPT2, JRKL, JSRP1, JTB, JUN, JUNB, JUND, JUP, KAAG1, KALRN, KANK1, KANK2, KANK4, KANSL1,
KANSL1L, KANSL2, KANSL3, KARS1, KASH5, KAT14, KAT2A, KAT2B, KAT5, KAT6A, KAT6B, KAT7, KAT8, KATNA1, KATNAL1, KATNAL2, KATNB1, KATNBL1, KATNIP, KAZALD1, KAZN, KBTBD11, KBTBD2, KBTBD3, KBTBD4,
KBTBD6, KBTBD7, KBTBD8, KCMF1, KCNA1, KCNA10, KCNA3, KCNA6, KCNAB2, KCNAB3, KCNB1, KCNC2, KCNC3, KCNC4, KCND1, KCND2, KCND3, KCNE1, KCNE3, KCNE4, KCNE5, KCNF1, KCNG2, KCNG4, KCNH1,
KCNH2, KCNH3, KCNH5, KCNH6, KCNH7, KCNH8, KCNIP1, KCNIP4, KCNJ1, KCNJ12, KCNJ13, KCNJ15, KCNJ2, KCNJ3, KCNJ4, KCNJ5, KCNJ6, KCNJ8, KCNK1, KCNK16, KCNK5, KCNK6, KCNK7, KCNMA1, KCNMB1,
KCNMB2, KCNMB3, KCNN2, KCNN4, KCNQ1, KCNQ3, KCNQ5, KCNRG, KCNS1, KCNS2, KCNS3, KCNT2, KCTD1, KCTD10, KCTD11, KCTD12, KCTD13, KCTD14, KCTD15, KCTD16, KCTD17, KCTD18, KCTD19, KCTD2, KCTD20,
KCTD3, KCTD4, KCTD5, KCTD6, KCTD7, KCTD8, KCTD9, KDELR1, KDELR2, KDF1, KDM1A, KDM1B, KDM2A, KDM2B, KDM3A, KDM3B, KDM4A, KDM4B, KDM4C, KDM4E, KDM5A, KDM5B, KDM5C, KDM5D, KDM6A,
KDM6B, KDM7A, KDM8, KDSR, KEAP1, KEL, KERA, KGD4, KHDC3L, KHDC4, KHDRBS1, KHDRBS2, KHDRBS3, KHK, KHNYN, KHSRP, KIAA0087, KIAA0232, KIAA0319L, KIAA0513, KIAA0586, KIAA0753, KIAA0825, KIAA0930, KIAA1143,
KIAA1191, KIAA1217, KIAA1328, KIAA1549, KIAA1549L, KIAA1586, KIAA1614, KIAA1671, KIAA1958, KIAA2013, KICS2, KIDINS220, KIF11, KIF12, KIF13A, KIF13B, KIF14, KIF15, KIF16B, KIF17, KIF18A, KIF18B, KIF19, KIF1A, KIF1B,
KIF1C, KIF20A, KIF20B, KIF21A, KIF21B, KIF22, KIF23, KIF24, KIF25, KIF26A, KIF26B, KIF27, KIF2A, KIF2B, KIF2C, KIF3A, KIF3B, KIF4A, KIF4B, KIF5A, KIF5B, KIF5C, KIF6, KIF9, KIFAP3,
KIFBP, KIFC1, KIFC2, KIFC3, KIN, KIR3DX1, KIRREL2, KIT, KITLG, KLB, KLC1, KLC2, KLC3, KLC4, KLF1, KLF10, KLF11, KLF12, KLF13, KLF14, KLF16, KLF17, KLF2, KLF3, KLF4,
KLF5, KLF6, KLF7, KLF9, KLHDC1, KLHDC10, KLHDC2, KLHDC3, KLHDC4, KLHDC8A, KLHDC8B, KLHDC9, KLHL11, KLHL12, KLHL14, KLHL15, KLHL17, KLHL18, KLHL2, KLHL20, KLHL21, KLHL23, KLHL24, KLHL26, KLHL27,
KLHL28, KLHL31, KLHL33, KLHL34, KLHL35, KLHL36, KLHL38, KLHL4, KLHL40, KLHL42, KLHL5, KLHL6, KLHL7, KLHL8, KLHL9, KLK1, KLK10, KLK13, KLK14, KLK5, KLK7, KLK9, KLKB1, KLRB1, KLRD1,
KLRF1, KLRG1, KLRG2, KLRK1, KM-PA-2, KMT2A, KMT2C, KMT2D, KMT2E, KMT5A, KMT5B, KMT5C, KNL1, KNOP1, KNSTRN, KNTC1, KPNA1, KPNA2, KPNA3, KPNA4, KPNA5, KPNA6, KPNA7, KPNB1, KPRP,
KPTN, KRABD3, KRABD4, KRABD5, KRAS, KRCC1, KREMEN1, KREMEN2, KRI1, KRIT1, KRR1, KRT1, KRT10, KRT10-AS1, KRT13, KRT14, KRT15, KRT17, KRT18, KRT222, KRT23, KRT26, KRT32, KRT36, KRT37,
KRT38, KRT40, KRT5, KRT73, KRT76, KRT80, KRT86, KRT9, KRTAP20-4, KRTAP21-3, KRTAP22-2, KRTAP23-1, KRTAP24-1, KRTAP27-1, KRTAP3-2, KRTAP4-2, KRTAP8-1, KRTAP9-2, KRTAP9-3, KRTAP9-4, KRTAP9-6, KRTAP9-7, KRTAP9-8, KRTCAP2, KRTCAP3,
KSR1, KSR2, KTI12, KTN1, KXD1, KY, KYAT1, KYAT3, KYNU, L1CAM, L1TD1, L3HYPDH, L3MBTL1, L3MBTL2, L3MBTL3, L3MBTL4, LACC1, LACTB, LACTB2, LAD1, LAGE3, LAIR1, LAIR2, LAMA1, LAMA3,
LAMA4, LAMA5, LAMB1, LAMB2, LAMB3, LAMB4, LAMC1, LAMC2, LAMP1, LAMP2, LAMP5, LAMTOR1, LAMTOR2, LAMTOR3, LAMTOR4, LAMTOR5, LANCL1, LANCL2, LAP3, LAPTM4A, LAPTM4B, LAPTM5, LARGE2, LARP1, LARP1B,
LARP4, LARP4B, LARP6, LARP7, LARS1, LARS2, LAS1L, LASP1, LAT, LAT2, LATS1, LATS2, LAX1, LAYN, LBH, LBP, LBR, LBX1, LBX2, LCA5, LCAT, LCK, LCLAT1, LCMT1, LCMT2,
LCN12, LCN2, LCN8, LCNL1, LCOR, LCORL, LCP1, LCP2, LCT, LDAF1, LDAH, LDB1, LDB2, LDHA, LDHAL6A, LDHAL6B, LDHB, LDHD, LDLR, LDLRAD2, LDLRAD4, LDLRAP1, LDOC1, LECT2, LEF1,
LEFTY1, LEFTY2, LELP1, LEMD2, LEMD3, LENEP, LENG1, LENG8, LEO1, LEP, LEPR, LEPROT, LEPROTL1, LETM1, LETM2, LETMD1, LEUTX, LFNG, LGALS1, LGALS12, LGALS2, LGALS3, LGALS3BP, LGALS8, LGALS9,
LGALS9B, LGALS9C, LGALSL, LGI1, LGI3, LGI4, LGMN, LGR4, LGR6, LGSN, LHFPL2, LHFPL4, LHFPL6, LHPP, LHX1, LHX3, LHX5, LHX8, LHX9, LIAS, LIF, LIFR, LIG1, LIG3, LIG4,
LILRA1, LILRA2, LILRA3, LILRA4, LILRA5, LILRA6, LILRB2, LILRB4, LILRB5, LIMA1, LIMCH1, LIMD1, LIMD2, LIME1, LIMK1, LIMK2, LIMS1, LIMS2, LIMS4, LIN28A, LIN28B, LIN52, LIN54, LIN7A, LIN7B,
LIN7C, LIN9, LINC01547, LINC01548, LINC01555, LINC01556, LINC01558, LINC01565, LINC01588, LINC01599, LINC01600, LINC01620, LINC02693, LINC02694, LINC02871, LINC02872, LINC02897, LINC02902, LINC02907, LINC02914, LINC03042, LINC03122, LINGO2, LINGO4, LINS1,
LIPA, LIPC, LIPE, LIPH, LIPI, LIPJ, LIPK, LIPM, LIPN, LIPT1, LIPT2, LITAF, LIX1L, LKAAEAR1, LL0XNC01-19D8, LLGL1, LLGL2, LLPH, LMAN1, LMAN1L, LMAN2, LMAN2L, LMBR1, LMBR1L, LMBRD1,
LMBRD2, LMF1, LMF2, LMLN, LMNA, LMNB1, LMNB2, LMNTD1, LMNTD2, LMO2, LMO4, LMO7, LMOD3, LMTK1, LMTK2, LMTK3, LMX1A, LNP1, LNPEP, LNPK, LNX2, LOC100131514, LOC100132247, LOC100288332, LOC100288336,
LOC100288966, LOC100506127, LOC100506302, LOC100652824, LOC100653515, LOC100996378, LOC100996485, LOC100996643, LOC101059935, LOC101060037, LOC101060360, LOC101060440, LOC124907423, LOC151174, LOC152586, LOC388813, LOC400891, LOC728741, LOC728763, LOC729974, LOC81691, LOH12CR2, LONP1, LONP2, LONRF1,
LONRF3, LOXHD1, LOXL1, LOXL2, LOXL3, LOXL4, LPA, LPAR2, LPAR3, LPAR4, LPAR5, LPAR6, LPCAT1, LPCAT2, LPCAT4, LPGAT1, LPIN1, LPIN2, LPIN3, LPO, LPP, LPXN, LRAT, LRATD2, LRBA,
LRCH1, LRCH3, LRCH4, LRFN1, LRFN2, LRFN3, LRFN4, LRG1, LRGUK, LRIF1, LRIG1, LRIG2, LRIG3, LRIT2, LRIT3, LRMDA, LRP1, LRP10, LRP11, LRP12, LRP2BP, LRP3, LRP4, LRP5, LRP5L,
LRP6, LRP8, LRPAP1, LRPPRC, LRR1, LRRC1, LRRC14, LRRC14B, LRRC15, LRRC17, LRRC2, LRRC20, LRRC23, LRRC25, LRRC26, LRRC27, LRRC28, LRRC3, LRRC32, LRRC34, LRRC37A, LRRC37A2, LRRC37A3, LRRC37B, LRRC39,
LRRC3B, LRRC4, LRRC40, LRRC41, LRRC42, LRRC43, LRRC45, LRRC46, LRRC47, LRRC49, LRRC4C, LRRC52, LRRC53, LRRC56, LRRC57, LRRC58, LRRC59, LRRC61, LRRC63, LRRC66, LRRC69, LRRC7, LRRC70, LRRC72, LRRC73,
LRRC74A, LRRC75A, LRRC75B, LRRC8A, LRRC8B, LRRC8C, LRRC8D, LRRC9, LRRCC1, LRRD1, LRRFIP1, LRRFIP2, LRRIQ1, LRRIQ3, LRRK1, LRRK2, LRRN1, LRRN2, LRRN3, LRRN4CL, LRRTM3, LRSAM1, LRTM1, LRTM2, LRWD1,
LSAMP, LSG1, LSM1, LSM10, LSM11, LSM12, LSM14B, LSM3, LSM4, LSM5, LSM6, LSM7, LSMEM1, LSMEM2, LSP1, LSR, LSS, LST1, LTA4H, LTAP1, LTB4R, LTB4R2, LTBP1, LTBP3, LTBP4,
LTBR, LTC4S, LTF, LTK, LTN1, LTO1, LTV1, LUC7L, LUC7L2, LUC7L3, LUM, LURAP1, LURAP1L, LUZP1, LUZP2, LVRN, LXN, LY6E, LY6G5B, LY6G6D, LY75-CD302, LY86, LY9, LY96, LYAR,
LYG1, LYG2, LYL1, LYLDT1, LYNX1, LYPD1, LYPD2, LYPD3, LYPD6, LYPLA1, LYPLA2, LYPLAL1, LYRM1, LYRM4, LYRM7, LYRM9, LYSET, LYSMD1, LYSMD2, LYSMD3, LYSMD4, LYST, LYVE1, LYZ, LZIC,
LZTFL1, LZTR1, LZTS1, LZTS2, LZTS3, M1AP, M6PR, MAB21L3, MAB21L4, MACC1, MACF1, MACIR, MACO1, MACROD1, MACROH2A1, MACROH2A2, MAD1L1, MAD2L1, MAD2L1BP, MAD2L2, MADD, MAEA, MAEL, MAF, MAF1,
MAFB, MAFF, MAFG, MAFK, MAGEA11, MAGEB1, MAGEB10, MAGEB16, MAGEB17, MAGEB18, MAGEB4, MAGEB5, MAGEC3, MAGED1, MAGED2, MAGEF1, MAGEH1, MAGI2, MAGI3, MAGOH, MAGOHB, MAGT1, MAIP1, MAJIN, MAK16,
MAL, MALL, MALSU1, MALT1, MAMDC2, MAMDC4, MAML1, MAML2, MAML3, MAN1A1, MAN1A2, MAN1B1, MAN1C1, MAN2A1, MAN2A2, MAN2B1, MAN2B2, MAN2C1, MANBA, MANBAL, MANEA, MANF, MANSC1, MAOA, MAOB,
MAP10, MAP1A, MAP1B, MAP1LC3A, MAP1LC3B, MAP1LC3B2, MAP1S, MAP2, MAP2K1, MAP2K2, MAP2K3, MAP2K4, MAP2K5, MAP2K6, MAP2K7, MAP3K1, MAP3K10, MAP3K11, MAP3K12, MAP3K13, MAP3K15, MAP3K19, MAP3K2, MAP3K20, MAP3K21,
MAP3K3, MAP3K4, MAP3K5, MAP3K6, MAP3K7, MAP3K7CL, MAP3K8, MAP3K9, MAP4, MAP4K1, MAP4K2, MAP4K3, MAP4K4, MAP4K5, MAP7, MAP7D1, MAP7D2, MAP7D3, MAPDA, MAPK1, MAPK11, MAPK12, MAPK13, MAPK14, MAPK1IP1L,
MAPK3, MAPK4, MAPK6, MAPK7, MAPK8, MAPK8IP1, MAPK8IP2, MAPK8IP3, MAPK9, MAPKAP1, MAPKAPK2, MAPKAPK3, MAPKAPK5, MAPKBP1, MAPRE1, MAPRE2, MARCHF1, MARCHF10, MARCHF2, MARCHF3, MARCHF4, MARCHF5, MARCHF6, MARCHF7, MARCHF8,
MARCHF9, MARCKS, MARCKSL1, MARCO, MARF1, MARK1, MARK2, MARK3, MARK4, MARS1, MARVELD3, MAS1, MASP2, MAST1, MAST2, MAST3, MASTL, MAT1A, MAT2A, MAT2B, MATCAP1, MATCAP2, MATK, MATN2, MATR3,
MAU2, MAVS, MAX, MAZ, MB21D2, MBD1, MBD2, MBD3, MBD3L1, MBD4, MBD5, MBD6, MBIP, MBL2, MBLAC2, MBNL1, MBNL2, MBNL3, MBOAT1, MBOAT2, MBOAT7, MBP, MBTD1, MBTPS1, MBTPS2,
MC4R, MC5R, MCAM, MCAT, MCC, MCCC1, MCCC2, MCCD1, MCEE, MCEMP1, MCF2, MCF2L, MCF2L2, MCFD2, MCHR1, MCIDAS, MCL1, MCM10, MCM2, MCM3, MCM3AP, MCM4, MCM5, MCM6, MCM7,
MCM8, MCM9, MCMBP, MCMDC2, MCOLN1, MCOLN2, MCOLN3, MCPH1, MCRIP1, MCRIP2, MCRS1, MCTP1, MCTP2, MCTS1, MCU, MCUB, MCUR1, MDFIC, MDGA2, MDH1, MDH1B, MDH2, MDK, MDM2, MDM4,
MDN1, MDP1, ME1, ME2, ME3, MEA1, MEAF6, MEAK7, MECP2, MECR, MED1, MED10, MED11, MED12, MED12L, MED13, MED13L, MED14, MED15, MED16, MED17, MED18, MED19, MED20, MED21,
MED22, MED23, MED24, MED25, MED26, MED27, MED28, MED29, MED30, MED31, MED4, MED6, MED7, MED8, MED9, MEF2A, MEF2B, MEF2C, MEF2D, MEFV, MEGF11, MEGF6, MEGF9, MEI1, MEIG1,
MEIOB, MEIOC, MEIOSIN, MEIS1, MEIS2, MEIS3, MELK, MEN1, MEOX1, MEP1A, MEPCE, MEPE, MESD, MEST, MET, METAP1, METAP1D, METAP2, METRN, METRNL, METTL1, METTL13, METTL14, METTL15, METTL16,
METTL17, METTL18, METTL21A, METTL21C, METTL22, METTL23, METTL24, METTL25, METTL25B, METTL26, METTL27, METTL2A, METTL2B, METTL3, METTL4, METTL5, METTL6, METTL8, METTL9, MEX3B, MEX3C, MEX3D, MFAP1, MFAP3, MFAP3L,
MFAP4, MFF, MFGE8, MFHAS1, MFN1, MFN2, MFNG, MFRP, MFSD1, MFSD11, MFSD12, MFSD2A, MFSD2B, MFSD6, MFSD6L, MFSD8, MGA, MGAT1, MGAT2, MGAT3, MGAT4A, MGAT4B, MGAT4C, MGAT5, MGLL,
MGME1, MGMT, MGP, MGRN1, MGST1, MGST2, MGST3, MIA2, MIA3, MIB1, MIB2, MICAL1, MICAL2, MICALL1, MICALL2, MICOS10, MICOS13, MICU1, MICU2, MICU3, MID1IP1, MIDEAS, MIDN, MIEF1, MIEF2,
MIEN1, MIER1, MIER2, MIER3, MIF, MIF4GD, MIGA1, MIGA2, MIIP, MIMS1, MIMS2, MINAR1, MINAR2, MINDY1, MINDY2, MINDY3, MINK1, MINPP1, MIOS, MIPEP, MIPOL1, MIR1-1HG, MIR1915HG, MIR3667HG, MIR646HG,
MIR9-1HG, MIS12, MIS18A, MIS18BP1, MISO1, MISP, MITD1, MITF, MIX23, MKI67, MKKS, MKLN1, MKNK1, MKNK2, MKRN1, MKRN2, MKRN3, MKS1, MKX, MLC1, MLEC, MLF1, MLF2, MLH1, MLH3,
MLKL, MLLT1, MLLT10, MLLT11, MLLT3, MLLT6, MLPH, MLST8, MLX, MLXIP, MLXIPL, MLYCD, MMAA, MMAB, MMACHC, MMADHC, MMD, MME, MMEL1, MMGT1, MMP10, MMP14, MMP15, MMP16, MMP17,
MMP19, MMP2, MMP21, MMP23B, MMP24, MMP25, MMP26, MMP3, MMP8, MMP9, MMRN1, MMRN2, MMS19, MMS22L, MMUT, MN1, MNAT1, MND1, MNDA, MNMIP1, MNS1, MNT, MOAP1, MOB1A, MOB1B,
MOB2, MOB3A, MOB3B, MOB3C, MOB4, MOBP, MOCOS, MOCS1, MOCS2, MOCS3, MOGAT1, MOGAT3, MOGS, MOK, MON1A, MON1B, MON2, MORC2, MORC3, MORF4L1, MORF4L2, MORN1, MORN2, MORN3, MORN4,
MORN5, MOS, MOSPD1, MOSPD2, MOSPD3, MOV10, MPC1, MPC2, MPDU1, MPDZ, MPEG1, MPG, MPHOSPH10, MPHOSPH6, MPHOSPH8, MPHOSPH9, MPI, MPL, MPLKIP, MPND, MPO, MPP1, MPP3, MPP7, MPPE1,
MPPED1, MPRIP, MPST, MPV17, MPV17L2, MPZL1, MPZL3, MR1, MRAP, MRAP2, MRAS, MRC1, MRC2, MRE11, MREG, MRFAP1, MRFAP1L1, MRGBP, MRGPRD, MRGPRE, MRI1, MRM1, MRM2, MRM3, MRNIP,
MROH1, MROH2A, MROH2B, MROH6, MROH9, MRPL1, MRPL10, MRPL11, MRPL12, MRPL13, MRPL14, MRPL15, MRPL16, MRPL17, MRPL18, MRPL19, MRPL2, MRPL20, MRPL21, MRPL22, MRPL23, MRPL24, MRPL27, MRPL28, MRPL3,
MRPL32, MRPL33, MRPL34, MRPL35, MRPL36, MRPL37, MRPL38, MRPL39, MRPL4, MRPL40, MRPL41, MRPL42, MRPL43, MRPL44, MRPL45, MRPL47, MRPL48, MRPL49, MRPL50, MRPL51, MRPL52, MRPL53, MRPL54, MRPL55, MRPL57,
MRPL58, MRPL9, MRPS10, MRPS11, MRPS12, MRPS14, MRPS15, MRPS16, MRPS17, MRPS18A, MRPS18B, MRPS18C, MRPS2, MRPS21, MRPS22, MRPS23, MRPS24, MRPS25, MRPS26, MRPS27, MRPS28, MRPS30, MRPS31, MRPS33, MRPS34,
MRPS35, MRPS5, MRPS6, MRPS7, MRPS9, MRRF, MRS2, MRTFA, MRTFB, MRTO4, MS4A1, MS4A13, MS4A2, MS4A3, MS4A4A, MS4A4E, MS4A6A, MS4A7, MS4A8, MSANTD2, MSANTD3-TMEFF1, MSANTD4, MSC, MSH2, MSH3,
MSH4, MSH5, MSH6, MSI1, MSI2, MSL1, MSL2, MSL3, MSLN, MSMO1, MSMP, MSN, MSR1, MSRA, MSRB1, MSRB2, MSRB3, MSS51, MST1, MST1R, MSTN, MSTO1, MSX1, MSX2, MT-ATP6,
MT-ATP8, MT-CO1, MT-CO2, MT-CO3, MT-CYB, MT-ND1, MT-ND2, MT-ND3, MT-ND4, MT-ND4L, MT-ND5, MT-ND6, MT1E, MT1F, MT1H, MT1X, MT2A, MT3, MT4, MTA1, MTA2, MTA3, MTAP, MTARC1, MTARC2,
MTBP, MTCH1, MTCH2, MTCL1, MTCL2, MTCL3, MTCP1, MTDH, MTERF1, MTERF2, MTERF3, MTERF4, MTF1, MTF2, MTFMT, MTFP1, MTFR1, MTFR1L, MTFR2, MTG1, MTG2, MTHFD1, MTHFD1L, MTHFD2, MTHFD2L,
MTHFR, MTHFS, MTHFSD, MTIF2, MTIF3, MTM1, MTMR1, MTMR10, MTMR11, MTMR12, MTMR14, MTMR2, MTMR3, MTMR4, MTMR6, MTMR9, MTNAP1, MTO1, MTOR, MTPAP, MTPN, MTR, MTRES1, MTREX, MTRF1,
MTRF1L, MTRFR, MTRR, MTSS1, MTSS2, MTTP, MTURN, MTUS2, MTX1, MTX2, MTX3, MUC1, MUC19, MUC2, MUC3A, MUC4, MUC7, MUL1, MUM1, MUS81, MUSTN1, MUTYH, MVB12A, MVB12B, MVD,
MVK, MVP, MX1, MX2, MXD1, MXD3, MXD4, MXI1, MXRA7, MXRA8, MYADM, MYADML2, MYB, MYBBP1A, MYBL1, MYBL2, MYBPC2, MYC, MYCBP, MYCBP2, MYCBPAP, MYD88, MYDGF, MYEF2, MYEOV,
MYF5, MYG1, MYH10, MYH14, MYH15, MYH2, MYH7B, MYH9, MYL1, MYL10, MYL11, MYL12A, MYL12B, MYL2, MYL3, MYL4, MYL5, MYL6, MYL6B, MYL7, MYL9, MYLIP, MYLK, MYLK2, MYLK3,
MYLK4, MYMK, MYNN, MYO10, MYO18A, MYO18B, MYO19, MYO1B, MYO1C, MYO1D, MYO1E, MYO1F, MYO1G, MYO1H, MYO3B, MYO5A, MYO5B, MYO5C, MYO7A, MYO7B, MYO9A, MYO9B, MYOCD, MYOD1, MYOF,
MYOG, MYOM2, MYOM3, MYOT, MYOZ2, MYRF, MYRFL, MYRIP, MYSM1, MYT1, MYT1L, MZB1, MZF1, MZT1, MZT2A, MZT2B, N4BP1, N4BP2, N4BP2L1, N4BP2L2, N4BP3, NAA10, NAA15, NAA16, NAA20,
NAA25, NAA30, NAA35, NAA38, NAA40, NAA50, NAA60, NAA80, NAAA, NAALAD2, NAALADL1, NAALADL2, NAB1, NAB2, NABP1, NABP2, NACAD, NACC1, NACC2, NADK, NADK2, NADSYN1, NAE1, NAF1, NAGA,
NAGK, NAGLU, NAGPA, NAIF1, NAIP, NALCN, NALF1, NALF2, NAMPT, NAMPTP1, NANOGNB, NANOS1, NANOS3, NANP, NANS, NAP1L1, NAP1L4, NAP1L5, NAPA, NAPB, NAPEPLD, NAPG, NAPRT, NAPSA, NARF,
NARS1, NARS2, NASP, NAT1, NAT10, NAT14, NAT16, NAT9, NATD1, NAV1, NAV2, NAV3, NAXD, NAXE, NBAS, NBEA, NBEAL1, NBEAL2, NBL1, NBN, NBPF11, NBPF12, NBPF14, NBPF15, NBPF20,
NBPF4, NBPF6, NBR1, NCALD, NCAM2, NCAPD2, NCAPD3, NCAPG, NCAPG2, NCAPH, NCAPH2, NCBP1, NCBP2, NCBP2L, NCBP3, NCDN, NCEH1, NCF1, NCF2, NCF4, NCK1, NCK2, NCKAP1, NCKAP1L, NCKAP5,
NCKAP5L, NCKIPSD, NCLN, NCOA1, NCOA2, NCOA3, NCOA4, NCOA5, NCOA6, NCOA7, NCOR1, NCOR2, NCR1, NCS1, NCSTN, NDC1, NDC80, NDE1, NDEL1, NDFIP1, NDFIP2, NDOR1, NDP, NDRG1, NDRG2,
NDRG3, NDRG4, NDST1, NDST2, NDST4, NDUFA1, NDUFA10, NDUFA11, NDUFA12, NDUFA13, NDUFA2, NDUFA3, NDUFA5, NDUFA6, NDUFA7, NDUFA8, NDUFA9, NDUFAB1, NDUFAF1, NDUFAF2, NDUFAF3, NDUFAF4, NDUFAF5, NDUFAF6, NDUFAF7,
NDUFAF8, NDUFB1, NDUFB10, NDUFB11, NDUFB2, NDUFB3, NDUFB4, NDUFB5, NDUFB6, NDUFB7, NDUFB8, NDUFB9, NDUFC1, NDUFC2, NDUFS1, NDUFS2, NDUFS3, NDUFS4, NDUFS5, NDUFS6, NDUFS7, NDUFS8, NDUFV1, NDUFV2, NDUFV3,
NEB, NEBL, NECAB1, NECAB2, NECAB3, NECAP1, NECAP2, NECTIN1, NECTIN2, NECTIN3, NECTIN4, NEDD1, NEDD4, NEDD4L, NEDD8, NEDD9, NEGR1, NEIL1, NEIL2, NEIL3, NEK1, NEK11, NEK2, NEK3, NEK4,
NEK5, NEK6, NEK7, NEK8, NEK9, NELFA, NELFB, NELFCD, NELL1, NELL2, NEMF, NEMP1, NEMP2, NENF, NEO1, NET1, NETO2, NEU3, NEU4, NEURL1B, NEURL2, NEURL4, NEUROD1, NEUROD4, NEUROG2,
NEUROG3, NEXN, NF1, NF2, NFAM1, NFAT5, NFATC1, NFATC2, NFATC2IP, NFATC3, NFATC4, NFE2, NFE2L1, NFE2L2, NFIA, NFIB, NFIC, NFIL3, NFIX, NFKB1, NFKB2, NFKBIA, NFKBIB, NFKBID, NFKBIE,
NFKBIZ, NFRKB, NFS1, NFU1, NFX1, NFXL1, NFYA, NFYB, NFYC, NGB, NGDN, NGEF, NGLY1, NGRN, NHEJ1, NHERF1, NHERF2, NHLH1, NHLRC2, NHLRC3, NHP2, NHS, NHSL1, NHSL2, NHSL3,
NIBAN1, NIBAN2, NIBAN3, NICN1, NID1, NID2, NIF3L1, NIFK, NIM1K, NIN, NINJ1, NINJ2, NINL, NIP7, NIPA2, NIPAL1, NIPAL2, NIPAL3, NIPAL4, NIPBL, NIPSNAP1, NIPSNAP2, NIPSNAP3A, NIPSNAP3B, NISCH,
NIT1, NIT2, NKAIN1, NKAP, NKAPD1, NKD1, NKD2, NKG7, NKIRAS2, NKPD1, NKRF, NKTR, NKX1-1, NKX2-2, NKX3-1, NKX3-2, NKX6-3, NLE1, NLGN1, NLK, NLN, NLRC4, NLRC5, NLRP1, NLRP10,
NLRP12, NLRP14, NLRP2, NLRP3, NLRP4, NLRP6, NLRP7, NLRX1, NMB, NMD3, NME1, NME1-NME2, NME3, NME4, NME6, NME7, NME8, NME9, NMI, NMNAT1, NMNAT2, NMNAT3, NMRAL1, NMRK1, NMT1,
NMT2, NMU, NMUR1, NNAT, NNMT, NNT, NOA1, NOAZFP, NOB1, NOBOX, NOC2L, NOC3L, NOC4L, NOCT, NOD1, NOD2, NOG, NOL10, NOL11, NOL12, NOL4, NOL4L, NOL6, NOL7, NOL8,
NOL9, NOLC1, NOM1, NOMO1, NOMO2, NOMO3, NONO, NOP10, NOP14, NOP16, NOP2, NOP53, NOP56, NOP58, NOP9, NOPCHAP1, NOSIP, NOSTRIN, NOTCH1, NOTCH2, NOTCH2NLA, NOTCH3, NOTCH4, NOTO, NOTUM,
NOVA1, NOX1, NOX4, NPAS2, NPAT, NPB, NPC1, NPC2, NPDC1, NPEPL1, NPEPPS, NPFFR1, NPFFR2, NPHP3, NPHP4, NPHS1, NPIPA1, NPIPA3, NPIPB7, NPL, NPLOC4, NPM1, NPM3, NPPA, NPPC,
NPR1, NPR3, NPRL2, NPRL3, NPS, NPSR1, NPTN, NPTX2, NPY, NPY2R, NPY4R, NPY5R, NQO1, NQO2, NR1D1, NR1D2, NR1H2, NR1H3, NR1H4, NR2C1, NR2C2, NR2C2AP, NR2F1, NR3C1, NR3C2,
NR4A1, NR4A2, NR4A3, NR5A2, NR6A1, NRARP, NRAS, NRBF2, NRBP1, NRBP2, NRCAM, NRDC, NRDE2, NREP, NRF1, NRG1, NRG2, NRG4, NRGN, NRIP1, NRIP3, NRK, NRP1, NRP2, NRROS,
NRSN1, NRSN2, NSA2, NSD1, NSD2, NSD3, NSDHL, NSF, NSFL1C, NSG1, NSG2, NSL1, NSMAF, NSMCE1, NSMCE2, NSMCE3, NSMCE4A, NSMF, NSRP1, NSUN2, NSUN3, NSUN4, NSUN5, NSUN6, NSUN7,
NT5C, NT5C1B, NT5C2, NT5C3A, NT5C3B, NT5DC1, NT5DC2, NT5DC3, NT5DC4, NT5E, NT5M, NTAN1, NTAQ1, NTF3, NTF4, NTHL1, NTMT1, NTN1, NTNG2, NTPCR, NTRK2, NTRK3, NUAK1, NUAK2, NUB1,
NUBP1, NUBP2, NUBPL, NUCB1, NUCB2, NUCKS1, NUCLEOLIN, NUDC, NUDCD1, NUDCD2, NUDCD3, NUDT1, NUDT12, NUDT13, NUDT14, NUDT15, NUDT16, NUDT16L1, NUDT17, NUDT18, NUDT19, NUDT2, NUDT21, NUDT22, NUDT3,
NUDT4, NUDT5, NUDT6, NUDT8, NUDT9, NUF2, NUFIP1, NUFIP2, NUMA1, NUMB, NUMBL, NUP107, NUP133, NUP153, NUP155, NUP160, NUP188, NUP205, NUP210, NUP210L, NUP214, NUP35, NUP37, NUP42, NUP43,
NUP50, NUP54, NUP58, NUP62, NUP62CL, NUP85, NUP88, NUP93, NUP98, NUPR1, NUS1, NUSAP1, NUTF2, NUTM1, NUTM2F, NVL, NWD1, NXF1, NXF3, NXF5, NXN, NXNL1, NXNL2, NXPE1, NXPE2,
NXPE3, NXPH1, NXPH3, NXT1, NXT2, NYAP1, NYAP2, NYNRIN, OAF, OARD1, OAS1, OAS2, OAS3, OASL, OAT, OAZ1, OAZ2, OAZ3, OBI1, OBP2A, OBSCN, OBSCN-AS1, OBSL1, OCA2, OCEL1,
OCIAD1, OCIAD2, OCLN, OCRL, OCSTAMP, ODAD1, ODAD3, ODC1, ODF2, ODF2L, ODR4, OFCC1, OFD1, OGA, OGDH, OGFOD1, OGFOD2, OGFOD3, OGFR, OGFRL1, OGG1, OGT, OIP5, OIT3, OLA1,
OLFM4, OLFML2A, OLIG2, OLIG3, OLR1, OMA1, ONECUT2, OOSP1, OPA1, OPA3, OPHN1, OPN3, OPN4, OPRD1, OPRL1, OPTC, OPTN, OR10AD1, OR10D3, OR10G3, OR10G7, OR10Q1, OR10R2, OR10S1, OR10X1,
OR13C3, OR13D1, OR14K1, OR1Q1, OR2A1, OR2A25, OR2A4, OR2A7, OR2AE1, OR2AT4, OR2C3, OR2D3, OR2K2, OR2M4, OR2W3, OR2Z1, OR4C15, OR4C3, OR4F21, OR4F29, OR4K1, OR4M1, OR4M2, OR51A7, OR51E1,
OR51G1, OR51J1, OR51M1, OR51Q1, OR51T1, OR52I2, OR52K1, OR5A2, OR5L1, OR5L2, OR5T1, OR5T2, OR5T3, OR5V1, OR6B1, OR6B2, OR6B3, OR6K3, OR6P1, OR7C1, OR7C2, OR8D1, OR8U3, ORAI1, ORAI2,
ORAI3, ORC1, ORC2, ORC3, ORC4, ORC5, ORC6, ORM1, ORM2, ORMDL1, ORMDL2, ORMDL3, OS9, OSBP, OSBP2, OSBPL10, OSBPL11, OSBPL1A, OSBPL2, OSBPL3, OSBPL5, OSBPL7, OSBPL8, OSBPL9, OSCAR,
OSER1, OSGEP, OSGEPL1, OSGIN2, OSM, OSMR, OSTC, OSTF1, OSTM1, OSTN, OTOA, OTOF, OTOL1, OTOP1, OTOP2, OTOP3, OTP, OTUB1, OTUD1, OTUD3, OTUD4, OTUD5, OTUD6A, OTUD6B, OTUD7A,
OTUD7B, OTULIN, OTULINL, OVCH1, OVOL1, OVOL3, OXA1L, OXCT1, OXER1, OXLD1, OXNAD1, OXR1, OXSM, OXSR1, OXTR, P2RX1, P2RX2, P2RX4, P2RX5, P2RX7, P2RY1, P2RY10, P2RY11, P2RY12, P2RY13,
P2RY14, P2RY2, P2RY6, P2RY8, P3H1, P3H2, P3H4, P4HA1, P4HA2, P4HA3, P4HB, P4HTM, PA2G4, PAAF1, PABIR1, PABIR2, PABIR3, PABPC1, PABPC1L, PABPC3, PABPC4, PABPC5, PABPN1, PABPN1L, PACC1,
PACRGL, PACS1, PACS2, PACSIN1, PACSIN2, PACSIN3, PADI1, PADI2, PADI3, PADI4, PAF1, PAFAH1B1, PAFAH1B2, PAFAH1B3, PAFAH2, PAG1, PAGE2B, PAGE3, PAGE4, PAGR1, PAICS, PAIP1, PAIP2, PAK1, PAK1IP1,
PAK2, PAK4, PAK6-AS1, PALB2, PALM2AKAP2, PALMD, PALS1, PALS2, PAM, PAM16, PAN2, PAN3, PANK2, PANK3, PANK4, PANX1, PAOX, PAPLN, PAPOLA, PAPOLG, PAPSS1, PAQR3, PAQR4, PAQR6, PAQR7,
PAQR9, PARD3, PARD6A, PARD6B, PARK7, PARL, PARM1, PARN, PARP1, PARP10, PARP11, PARP12, PARP14, PARP15, PARP16, PARP2, PARP3, PARP4, PARP6, PARP8, PARP9, PARPBP, PARS2, PARVA, PARVB,
PARVG, PASD1, PASK, PATJ, PATL1, PATL2, PATZ1, PAWR, PAX3, PAX4, PAX5, PAXBP1, PAXIP1, PAXX, PBDC1, PBK, PBRM1, PBX1, PBX2, PBX3, PBX4, PBXIP1, PC, PCARE, PCBD1,
PCBD2, PCBP1, PCBP2, PCBP3, PCBP4, PCCA, PCCB, PCDH1, PCDH10, PCDH11X, PCDH11Y, PCDH12, PCDH18, PCDH7, PCDH9, PCDHAC2, PCDHB10, PCDHB11, PCDHB12, PCDHB14, PCDHB15, PCDHB16, PCDHB4, PCDHB5, PCDHB7,
PCDHB8, PCDHGC4, PCED1A, PCED1B, PCF11, PCGF1, PCGF3, PCGF5, PCGF6, PCID2, PCIF1, PCK1, PCK2, PCLAF, PCLO, PCM1, PCMT1, PCMTD1, PCMTD2, PCNA, PCNP, PCNT, PCNX1, PCNX2, PCNX3,
PCNX4, PCOLCE, PCOLCE2, PCOTH, PCP4, PCSK1, PCSK2, PCSK4, PCSK5, PCSK7, PCTP, PCYOX1, PCYOX1L, PCYT1A, PCYT2, PDAP1, PDC, PDCD1, PDCD10, PDCD11, PDCD1LG2, PDCD2, PDCD2L, PDCD4, PDCD5,
PDCD6, PDCD6IP, PDCD7, PDCL, PDCL2, PDCL3, PDE11A, PDE12, PDE1A, PDE1B, PDE1C, PDE2A, PDE3A, PDE3B, PDE4A, PDE4B, PDE4D, PDE4DIP, PDE5A, PDE6B, PDE6D, PDE6G, PDE7A, PDE7B, PDE8A,
PDGFB, PDGFC, PDGFRA, PDHA1, PDHA2, PDHB, PDHX, PDIA3, PDIA4, PDIA5, PDIA6, PDIK1L, PDILT, PDK1, PDK2, PDK3, PDK4, PDLIM1, PDLIM2, PDLIM4, PDLIM5, PDLIM7, PDP1, PDP2, PDPK1,
PDPN, PDPR, PDRG1, PDS5A, PDS5B, PDSS1, PDSS2, PDXDC1, PDXK, PDXP, PDZD11, PDZD2, PDZD4, PDZD8, PDZD9, PDZK1, PDZK1IP1, PDZRN4, PEA15, PEAK1, PEAK3, PEAR1, PEBP1, PEBP4, PECR

Gene set: Bone_marrow
